# hsa-miR-376a*

Organism: Homo sapiens
Source: miRecords validated targets

Validated targets (3):
- TTK (TTK protein kinase): PMID 17322061
- SRSF11 (serine and arginine rich splicing factor 11): PMID 17322061
- SLC16A1 (solute carrier family 16 member 1): PMID 17322061
